Transcription factor: SPIB (Spi-B transcription factor)
Species: Homo sapiens
Database: ChEA3 tissue library, adipose
Content: genes co-expressed with the factor in samples of this tissue

Co-expressed genes (300):
CA5A, SH2D3A, HELB, MORN3, CTD-2521M24.4, SLC35E3, KIF6, LRRC74B, RP11-10O17.1, KCNJ6, LRAT, SLC27A5, KLHL33, RPS6KA5, SPIRE2, OLA1P3, NOS1, AL023806.1, GPR82, ATXN3, PGM5P2, RASEF, FRK, SHISA9, HTN1,
CTB-134H23.3, TBC1D32, CRX, RNFT2, NEDD4, FSIP2, CDKL5, ADGRF1, MCF2L2, PDE6A, ZNF556, KCNA7, CFAP74, ZNF554, CYB5R5, NIBAN3, RP11-231P20.2, IYD, GYG2P1, ATP9B, CFAP251, ACBD7, SULT1B1, NCMAP, CTCFL,
KPNA5, UNC80, TNFRSF9, CACNG8, FAM227A, TEX9, MIPOL1, ASB3, CYSLTR1, ZNF713, POU2AF1, UTS2B, CYP3A5, TMEM212, RPAP2, EYA3, GSG1, KIR3DX1, OPHN1, RP5-1000K24.2, IDO2, ASTN2, ADAMTSL3, USP8, FAM228B,
ANKRD36BP2, SLC6A20, ZC3H11D, C4orf36, C2CD3, PCDHA9, PARP15, KYNU, C5AR2, ZNF774, HMGB1P39, LIN28A, LRRK1, CFAP54, CEACAM22P, MOBP, MAST1, AC110926.4, TCF23, HAMP, ZBTB8A, KIAA1328, SFT2D2, STK33, MAS1,
CCDC125, ZKSCAN3, MAB21L3, LINC02898, FTO, TMEM266, OR7D2, ORC4, ZC3H8, SLC52A1, FUT3, TMEM45A, P2RX5-TAX1BP3, BCL2L14, C12orf76, ABHD12B, WDPCP, C2orf81, MROH7, HHLA1, TBC1D8B, BLOC1S6, TRIM73, ANKLE1, CATSPERG,
PCDH11Y, TSPAN10, TMEM182, MORC4, ZNF490, IZUMO2, KLK10, PTGES3L, LRRC57, GABRP, ABCB5, CCDC27, HAP1, SLC13A5, CHST12, REXO1L1P, REL, RP11-153I24.5, CHST9, TERB1, AGBL1, PCDHGA6, PSG2, GABRB2, RP11-624J6.2,
RP11-153M7.3, ZNF519, SFTPB, STRC, ZNF562, CNKSR3, VSIG1, SLC19A4P, DAND5, BCAS4, CALB1, CFAP97D1, SCGB3A2, CCDC150, ZNF793, C4BPB, ZNF674, AC111200.2, NOPCHAP1, ATP10B, PATE4, NPAP1, MDS2, RP11-169L17.3, WFDC1,
FAM241A, FBXL18, ZNF670-ZNF695, FBXL20, SULT2A1, TMEM105, ZNF665, RP1L1, MYT1L, CASP14, CTC-539A10.7, RP11-455G16.1, HNRNPA1P54, CFAP92, OR7E94P, AP1S3, AP005901.1, PLEKHD1, SPINK9, ADAM29, L2HGDH, RP11-566K19.12, ZNF620, UPB1, NADSYN1,
HHLA2, TRMT9B, MSANTD1, PEX26, RHBG, SLC26A8, INTU, SLC28A2, LYPD5, PDE4C, BCL2L15, ZFP42, MTCO1P1, CCDC122, KCNK10, MTND2P12, C13orf42, RP11-270M14.1, GOLGA6L7, IGHVII-30-43, GCNT3, GSTO2, HRG, GLB1L3, RP11-44M6.3,
PTCHD1, CACNA1D, NOS2P3, RP11-382D8.5, DCDC1, ITIH6, ZNF716, GNG4, HYKK, ADAM3A, ZC3H12D, ORC6, PRSS27, CATSPER2, PPP5D1P, ALOX12P2, ADGRD2, RP11-240B13.2, RPL3L, HYDIN, SKA1, KLRD1, HERC2P5, PCDH11X, HERC2P8,
ATP6V0A2, MTRFR, IRAK1BP1, PACRGL, SPATA31A7, STMND1, SGSM1, ACKR2, ZBTB25, MUC17, HTN3, MEIOC, CTD-2311M21.2, XKR9, FUT2, SLCO1A2, RP1-274L7.4, GABRB3, ZNF660, CDH8, GADL1, RP11-2I17.1, PXYLP1, RP11-44D5.1, AC016712.1,
ONECUT3, PLA2G2C, MAP3K15, ZBTB8B, ARHGEF9, ZNF365, FAM221B, IRGQ, PRR19, AC010287.1, MYLK3, ST8SIA5, CHRNB4, ZNF273, ALG11, RP4-701O16.5, LRTOMT, RP11-331G2.6, SIAH3, ZNF891, SPC25, AC012513.4, POU6F2, AL356289.1, WTIP
